RARG (retinoic acid receptor gamma)
Homo sapiens, ChEA3, Enrichr query co-occurrence library

Content: the 300 genes that most often appear with the factor in gene lists submitted for enrichment analysis

Co-occurring genes (299):
NCOA3, PXDN, BHLHE40, AHNAK, RARA, HOOK2, CDKN1A, EGR1, ID3, HHAT, FOS, CCND1, AURKB, NR4A1, KLF4, DDIT4, ZFP36L1, SMAD3, JUN, MYC, ID1, DDR2, TINAGL1, JUNB, FOSL2,
EPHA2, C1D, COL1A1, PTP4A3, DLEC1, CELSR1, PRNP, ANXA2, CD9, MMP14, DUSP12, FN1, SGK1, VEGFA, RXRA, LMNA, CSF1, LRIG1, CTDSP2, THBS1, GATD3, DDR1, FANCA, FGFR1, EMP1,
DUSP6, AXL, IER3, ATF3, EPAS1, SOCS3, VDR, ETS1, DHRS3, MMP2, ITM2C, CD44, HSPB1, IGFBP4, NOTCH1, ARID5B, JUP, ITGA5, HOOK1, POLR1G, NOTCH3, NIBAN2, ETS2, SMAD7, CCND2,
IRF1, BCL3, BTG2, FGFR2, TGFBI, HSPG2, EPHX1, SOX9, PDPK1, SDC4, SULF2, PKN1, EFNB2, MGLL, IGFBP5, TPM1, RUNX1, NELL2, PLEC, GADD45B, LONP1, ETV4, NDRG1, NFIB, LGALS1,
PRKCSH, LPAR1, LTBP4, TIMP3, PMEPA1, LOXL2, APOE, CYP1B1, GSN, LGALS3, NR1D1, EFNA2, TNS1, KLF2, CCN2, CAV1, NRP1, DPYSL2, SERPINH1, ID2, PHLDA1, IFITM3, MRC2, PLAU, GJA1,
NCOR2, PDGFB, SDC1, ICAM1, NAV2, HBEGF, FOSL1, TRAF3, SOX4, SYNPO, DNPEP, VIM, SMIM29, TGFB2, DUSP5, COL5A1, ANK1, RHOB, SERPINE1, TGM2, PRDM1, EGR2, PXMP2, SMAD6, ZFP36,
PLPP3, TXNIP, VSIG2, TNS3, ELK3, FSCN1, PLAUR, NFIX, ZFP36L2, GATA3, COL18A1, NFATC4, ITGB4, ATP2B4, HMGA1, CEBPB, SLC29A1, JAG1, FOSB, HDAC7, MRTFA, HMOX1, NFIC, ITGA3, GDF15,
TCF7L2, ITGA6, MLF2, AJUBA, ANXA1, CREB3L1, NR2F2, BCL6, NR4A2, RHOC, NAB2, TGIF1, ARL4C, TGFB1, ETV5, SOCS2, ACTN1, PLPPR3, WWTR1, NR3C1, MAFF, TNFAIP2, CEBPA, UNC5B, PGF,
KLF6, PLK2, LFNG, CCN1, PDGFRA, ZFHX3, CNN2, SPARC, SERPINB8, PPARD, BCL9L, KLF9, S100A6, FLNB, IFITM1, COL6A1, THRA, IGFBP3, PLXND1, GC, PRSS23, NFIA, CXCL12, CITED2, ITGB5,
PLXNB2, S100A10, NUPR1, CAVIN1, ZBTB7B, BCAT2, SLC2A1, EMP3, LIMA1, ECE1, AGRN, STAT6, JUND, EFNA1, AKAP12, ENG, MYO1E, CHD6, GAS7, DAB2, COL6A2, ADAM19, CAPG, MFGE8, ASS1,
TGFBR3, CSTB, KLF5, TIMP2, BCL2, S100A4, LDLR, CDC42EP1, CHEK2, TCF7L1, DUSP4, NFKBIA, MCAM, PTGS2, PDLIM2, CXXC5, ADM, F2R, SH3PXD2A, SERPINE2, GATA2, CRIP2, FST, BCL2L1, INF2,
CEBPD, GADD45A, KDM6B, LAMC1, SLC7A5, TNFAIP3, PGAP3, AHR, TGFBR2, PTPRF, CACNB3, PDLIM7, FOXO1, TGFB1I1, SORBS3, RGS3, CAPN2, ABCA1, TBX3, NFATC1, COL16A1, IRS1, FADS1, MELTF
